# tRNA wobble position uridine thiolation

Organism: Candida parapsilosis CDC317
Source: Gene Ontology annotations
Aspect: biological process
Evidence codes: IEA electronic annotation

The process in which a uridine residue at position 34 in the anticodon of a tRNA is post-transcriptionally thiolated at the C2 position. This process involves transfer of a sulfur from L-cysteine to position C2 by several steps.

Genes annotated directly (1):
- SPL1 (Spl1p): acts upstream of or within, IEA

Identifier: GO:0002143
Synonyms: tRNA wobble uridine thiolation; wobble position s2U biosynthesis
Parent terms: is a tRNA wobble uridine modification; is a tRNA thio-modification
